BL938 (SP1)
Homo sapiens, Harmonizome dataset NURSA Protein Complexes

Set type: protein complex
Association: protein-protein complex associations by identification of protein in complex recovered using IP-MS
Measurement: protein complex by immuno-precipitation followed by mass spectrometry

Genes (465):
ABCF1 ACTB ACTC1 ACTL6A ACTN3 ACTN4 AIMP2 AKAP8 ALDOA ALYREF ANKHD1-EIF4EBP3 ANP32B ANXA2 AP1S1 AP2A1 AP2B1 ARHGEF2 ARHGEF9 ARID2 ARPC4 BAG2 BAZ1B BCAS2 BPTF BRD4
BRD7 BRIX1 C4B CAD CAPRIN1 CCAR1 CCAR2 CCDC91 CCNT1 CCP110 CCT3 CCT4 CCT5 CCT7 CDC5L CHD1 CHD4 CHD8 CIT CLTC CLTCL1 COIL COPG1 COPZ1 CORO1C
CPS1 CSDE1 CSNK1A1 CSNK2A1 CSNK2A2 CSTA CSTF2 CTNNBL1 DCD DDB1 DDIT4 DDX17 DDX21 DDX23 DDX3Y DDX46 DDX5 DDX50 DDX52 DDX55 DDX56 DHX15 DHX37 DHX9 DIDO1
DKC1 DNAJA1 DNAJA4 DNAJB11 DNAJB6 DNAJC9 DNM2 DNTTIP1 DSG1 DSP DYNC1H1 DYNC1LI1 EBNA1BP2 ECT2 EEF1A1 EEF1A2 EEF1B2P3 EEF1D EEF1G EFTUD2 EIF2S1 EIF4A3 EIF4E2 EIF5B ELAVL1
ELOA ELOB ELOC EMSY ENO1 EP400 ERCC3 EWSR1 EXOSC10 EXOSC3 EXOSC4 EXOSC6 EXOSC7 EXOSC8 FASN FIP1L1 FLNA FLNB FNBP4 FUBP1 FUS G3BP1 GAL GAPDH GAR1
GATAD2A GATAD2B GEMIN5 GOLGA1 GPATCH4 GPI GTF2I GTF3C1 GTF3C2 GTF3C5 GTF3C6 H1-1 H1-3 H2AC8 H2BC1 H2BC10 H4C16 HCFC1 HDAC1 HDAC2 HELLS HIPK3 HLTF HMGA1 HNRNPA0
HNRNPA1 HNRNPA2B1 HNRNPA3 HNRNPAB HNRNPC HNRNPD HNRNPF HNRNPH2 HNRNPK HNRNPM HNRNPR HNRNPU HSP90AA1 HSP90AB1 HSP90B1 HSPA1B HSPA1L HSPA4 HSPA4L HSPA5 HSPA6 HSPA8 HSPA9 HSPB1 HSPD1
IFI16 ILF2 ILF3 INO80 INTS1 IQGAP1 KDM1A KHSRP KIF23 KIF3C KLC3 KPNA1 KPNA2 KPNB1 LAMB4 LIMD1 LIN54 LIN9 LMNA LOC100130283 LUC7L3 LYZ MAD1L1 MAD2L1 MAGED2
MASTL MATR3 MBD3 MDC1 MED12 MGA MIDEAS MKI67 MLF2 MORC2 MSH2 MSH6 MTA2 MTREX MVP MYL6 NAT10 NCAPD2 NCOR1 NEK9 NHP2 NOLC1 NONO NOP10 NOP2
NOP56 NOP58 NOP9 NPM1 NTPCR NUCLEOLIN NUMA1 NUP153 OGT PABPC1 PARP1 PATL1 PBRM1 PCBP1 PCBP2 PCMT1 PDCD11 PFKP PGK1 PHF6 PHF8 PKM PLEKHG6 PLRG1 PNO1
POLD1 POLDIP3 POLR1A POLR1B POLR1C POLR1D POLR1E POLR1G POLR2A POLR2H POLR2L PPIA PPIB PPP1CC PPP1R10 PPP2CA PPP6R3 PRDX2 PRKDC PRPF19 PRPF3 PRPF31 PRPF4 PRPF40A PRPF6
PRPF8 PRR4 PRRC2C PSIP1 PSMB3 PTBP1 PUF60 PUM1 PWP2 QKI RAB1B RACGAP1 RAD21 RANBP2 RAP1GAP RAVER1 RBBP7 RBM10 RBM15 RBM25 RBM39 RBM4 RBMXL1 RCN1 RCOR1
RFC1 RFC2 RFC3 RFC4 RFC5 RFX5 RIF1 RPA1 RPL10A RPL11 RPL12 RPL13 RPL14 RPL15 RPL18 RPL18P4 RPL19 RPL21 RPL22 RPL23A RPL24 RPL27 RPL27A RPL29 RPL30
RPL31 RPL37A RPL4 RPL6 RPL7 RPL7A RPL8 RPL9 RPLP0 RPLP1 RPLP2 RPS13 RPS14 RPS15 RPS15A RPS16 RPS17 RPS18 RPS19 RPS2 RPS23 RPS25 RPS27A RPS28 RPS3
RPS3A RPS4X RPS4Y1 RPS5 RPS7 RPS8 RRP12 RRP1B RTCB RUVBL1 RUVBL2 S100A9 SAR1A SAR1B SART1 SART3 SEC16A SEPTIN2 SEPTIN9 SERBP1 SET SF1 SF3A1 SF3A3 SF3B1
SF3B2 SF3B3 SF3B6 SFPQ SMARCA4 SMARCA5 SMARCC1 SMARCC2 SMARCD1 SMARCE1 SMC1A SMC3 SMC4 SMCHD1 SNRNP200 SNRPA1 SNRPB2 SNRPD2 SNRPD3 SNRPE SNRPN SNU13 SP1 SPTAN1 SPTBN1
SRP14 SRSF7 STARD9 SUPT16H SYDE1 SYNCRIP TAF9 TAGLN2 TARDBP TBL3 TCOF1 TENT2 TERF2IP THOC1 THOC6 TKT TLK2 TMPO TOP1 TOP1MT TOP2A TOP2B TP53BP1 TPR TRA2B
TRAFD1 TRIM28 TRIP13 TRRAP TSR1 TUBA1B TUBA3E TUBA4A TUBB TUBB3 TUBB4B TUBB6 U2AF1 U2AF2 UBAP2L UBE2N UBR5 UBTF UPF3B UPRT USP28 UTP15 UXT VIM VIRMA
WDR3 WDR36 WDR5 WDR82 WTAP XPO4 XRCC5 XRCC6 YEATS2 ZBTB35 ZFR ZNF143 ZNF148 ZNF488 ZSWIM8
